Organism: Homo sapiens
Source: Enrichr library Orphanet Augmented 2021
Set type: genes associated with a disease
Resource: http://www.orphadata.org/

Genes (101):
ALOX5AP, APOBEC3G, ARHGAP30, ARHGDIB, B2M, BIN2, BTN3A1, BTN3A2, C16orf54, CARD16, CARD8, CASP4, CASP8, CD226, CD244, CD48, CD84, CLEC2D, CTBS, CTSS, CXorf38, CYTH4, CYTIP, DAPP1, DAZAP2,
DENND2D, DOCK8, DOK2, DPEP2, ELF1, EVI2B, FERMT3, GAB3, GBP5, GIMAP2, GMFG, GPR132, GPR65, GVINP1, HCLS1, HCST, HSH2D, IL10RB, IL12RB1, IL16, IL2RG, IRAK4, IRF1, ITGAL, ITGB7,
KLHL6, LPXN, LSP1, LY9, MBNL1, MLKL, MR1, NCKAP1L, NLRC5, NMI, OSTF1, P2RY10, PARP9, PATL2, PHF11, PIGB, PSD4, PSMB9, PTPN22, PTPN7, PTPRC, PYHIN1, RAB27A, RASSF5, RHOH,
RNASEL, SAMD9, SAMD9L, SASH3, SELL, SELPLG, SLAMF1, SLAMF6, SNX20, SP100, SP110, SP140L, STK17B, STK4, TAGAP, TASL, TLR1, TMEM154, TNFAIP8, TRAF3IP3, TRIM34, TRIM38, TXK, USP15, VNN2,
ZC3H12D

Gene set: Immunodeficiency due to interleukin-1 receptor-associated kinase-4 deficiency ORPHA:70592
